microRNA set: Olfr1342
Species: Mus musculus
Database: miEAA, miRTarBase mature

microRNAs (4):
mmu-miR-467f, mmu-miR-466f-3p, mmu-miR-669c-3p, mmu-miR-466q
